Gene set: abnormal hypoglossal nerve morphology
Species: Mus musculus (genes given as human orthologs)
Database: Harmonizome dataset MPO Gene-Phenotype Associations
Description: any structural anomaly of the motor nerve which innervates all the intrinsic and all but one of the extrinsic muscles of the tongue (Mammalian Phenotype Ontology, MP_0001076)
Link: http://www.informatics.jax.org/searches/Phat.cgi?id=MP:0001076
Set type: phenotype
Association: gene-phenotype associations from phenotyping studies of knockout mice
Measurement: association by various assays depending on phenotype

Genes (9):
ERBB2, CLN8, CDK5, NRG1, ARHGAP35, MNX1, REG1B, HRK, SALL3
